nonreceptor
Homo sapiens, Harmonizome dataset GeneRIF Biological Term Annotations

Set type: biological term
Association: gene-biological term associations from literature-supported statements describing functions of genes
Measurement: association by literature curation

Genes (33):
ABL1 AKT1 AXL CCDC88A CRK CTTN EGFR F2 FCER1G FURIN IRS4 ITGAM ITGB2 JAK2 LCK MAPK1 MAPK3 NOTCH1 PHB1 PTK2B PTK6 PTPN1 PTPN11 PTPN12 PTPN2
PTPN6 PTPRC RHOU SOCS3 SOX2 SRC SYK TNK2
